Organism: Homo sapiens
Source: Harmonizome dataset Pathway Commons Protein-Protein Interactions
Set type: interacting protein
Association: protein-protein associations from low-throughput or high-throughput protein-protein interaction data
Measurement: association by data aggregation

Genes (847):
AARS1, ABCE1, ABCF1, ACACA, ACAD11, ACAT1, ACLY, ACO2, ACOT13, ACOT8, ACOX1, ACP1, ACSM3, ACTBL2, ACTC1, ACTN4, ACTR2, ACTR3, ADAMTSL4, AFDN, AGPS, AHNAK, AHSA1, AIMP2, AK2,
AKR1C1, AKR7A2, ALDH18A1, ALDH1B1, ALDOA, ALYREF, ANKHD1, ANKRD17, ANP32B, ANXA1, ANXA2, AP2A1, AP2A2, AP2B1, AP2M1, AP2S1, APOBEC3C, APOE, APRT, ARCN1, ARF5, ARF6, ARHGEF1, ARL1, ARL2,
ARPC3, ARPC4, ATAD3A, ATP5F1A, ATP5F1B, ATP5F1C, ATP5ME, ATP6V1B2, ATXN10, ATXN2L, BAG2, BAG6, BLVRB, BMP2K, BOLA2, BROX, BUB3, BYSL, BZW2, C1QBP, CACYBP, CAD, CAND1, CAP1, CAPN1,
CAPNS1, CAPRIN1, CAPZA1, CAPZB, CAT, CBL, CBX3, CCAR1, CCDC47, CCT2, CCT3, CCT4, CCT5, CCT6A, CCT7, CCT8, CD2AP, CDK1, CDK2, CELF2, CFL1, CHCHD3, CHD4, CHMP2A, CHMP4B,
CIRBP, CKAP5, CLIC1, CLIC2, CLIC5, CLNS1A, CLTA, CLTB, CLTC, CMSS1, CNBP, CNN2, CNOT1, COASY, COMT, COPA, COPB1, COPB2, COPE, COPG1, CORO1B, CORO1C, CPNE1, CPSF3, CPSF6,
CPSF7, CRAT, CRKL, CSE1L, CSNK1A1, CSNK2A1, CSNK2B, CTSD, CTSH, CUL4A, CYCS, DAB2, DARS1, DAZAP1, DBN1, DCPH1, DCTN1, DCXR, DDB1, DDOST, DDX1, DDX17, DDX18, DDX21, DDX39B,
DDX3X, DDX42, DDX47, DDX5, DDX6, DECR1, DECR2, DHRS4, DHX15, DHX16, DHX30, DIAPH1, DIMT1, DLD, DNAAF5, DNAJA1, DNAJB1, DNAJC11, DNAJC7, DNM2, DNMT1, DRG1, DYNC1H1, EBNA1BP2, ECH1,
ECI2, ECPAS, EDC4, EEF1B2, EEF1D, EEF2, EFTUD2, EHD4, EHHADH, EIF2S1, EIF2S3, EIF3A, EIF3B, EIF3C, EIF3D, EIF3E, EIF3F, EIF3I, EIF3K, EIF3L, EIF4A1, EIF4A3, EIF4E, EIF4G1, EIF4G2,
EIF4H, EIF5, EIF5B, ELAVL1, EMD, EMG1, ENO1, EPB41, EPN1, EPPK1, EPRS1, EPS15, EPS15L1, ERLIN1, ERLIN2, ERP44, ESD, ESYT1, ESYT2, ETF1, FANCI, FAR1, FARSB, FASN, FAU,
FBL, FDFT1, FEN1, FERMT3, FKBP4, FLNA, FLNB, FLNC, FLOT1, FLOT2, FN1, FSCN1, FUBP1, FUBP3, FUS, G3BP1, G6PD, GALE, GALK1, GANAB, GAPDH, GAR1, GART, GCN1, GDI2,
GLRX3, GLUD1, GMPS, GNAI3, GNB1L, GNPAT, GOLGA7, GP1BB, GRB2, GSTO1, GSTP1, GTF2B, GTF2I, GTF3C3, GTPBP4, H1-10, H1-4, H1-5, H2AC1, H2AZ2, H2BC11, H2BC12L, H2BC13, H3-4, H4C6,
HACL1, HADHA, HBA2, HBE1, HBG1, HBG2, HBZ, HDAC1, HEATR1, HEATR3, HIP1, HIP1R, HK2, HMGA1, HMGB1, HMGB2, HNRNPA0, HNRNPA1, HNRNPA2B1, HNRNPA3, HNRNPAB, HNRNPC, HNRNPD, HNRNPDL, HNRNPF,
HNRNPH1, HNRNPH2, HNRNPH3, HNRNPK, HNRNPL, HNRNPM, HNRNPR, HNRNPU, HP1BP3, HRNR, HSD17B10, HSD17B11, HSD17B4, HSDL2, HSP90AA1, HSP90AB1, HSPA1B, HSPA5, HSPA8, HSPA9, HSPB1, HSPD1, HSPE1, HSPG2, HTR1B,
IARS1, IDI1, IFT57, IGF2BP1, IGF2BP2, IGF2BP3, IGF2R, IGHG1, ILF2, ILF3, ILK, IMMT, IMPDH2, INPPL1, IPO4, IPO5, IPO7, IQGAP1, IST1, ITGA4, ITGA5, ITGAV, ITGB1, ITSN2, KANK2,
KARS1, KHSRP, KIDINS220, KIF2C, KIFBP, KPNA2, KPNB1, KRT1, KRT10, KRT16, KRT18, KRT19, KRT2, KRT31, KRT5, KRT6A, KRT8, KRT9, LARP1, LARS1, LASP1, LCP1, LDHA, LDHB, LGALS1,
LMNA, LMNB1, LONP1, LONP2, LRBA, LRPPRC, LRRC59, LSM12, LSM3, LYPLA1, LYPLA2, MACF1, MACROD1, MACROH2A1, MAP4, MAPK1, MAPRE1, MARS1, MATR3, MBNL1, MCM2, MCM3, MCM4, MCM5, MCM6,
MCM7, MDH2, MDN1, MEMO1, MICOS10, MIF, MPP1, MRPL13, MRPL19, MRPL43, MRPS23, MRPS28, MRPS34, MRPS6, MRTO4, MSN, MTHFD1, MTREX, MYBBP1A, MYH10, MYH9, MYL12B, MYL4, MYL6, MYO18A,
NAA15, NAA38, NACA, NAPA, NAPG, NARS1, NAT10, NCAPH, NCBP1, NCDN, NDUFA2, NDUFA5, NDUFA9, NDUFS1, NDUFS3, NDUFV2, NECAP2, NEDD8, NHP2, NOC4L, NONO, NOP56, NOP58, NPM1, NQO1,
NRF1, NSUN2, NTPCR, NUCLEOLIN, NUDC, NUDT21, NUP155, NUP188, NUP205, NUP210, NUP214, NUP93, OGFR, OLA1, PA2G4, PABPC1, PABPC4, PAFAH1B2, PAFAH1B3, PAICS, PARP1, PCBP1, PCBP2, PCM1, PCMT1,
PCNA, PDAP1, PDCD10, PDCD5, PDCD6, PDCD6IP, PDHA1, PDHB, PDIA6, PDLIM5, PDS5A, PDXDC1, PECR, PELP1, PES1, PEX10, PEX12, PEX13, PEX14, PEX2, PEX5, PEX7, PFDN2, PFKL, PFKP,
PFN1, PGAM5, PGK1, PHB1, PHB2, PHF5A, PHGDH, PI4KA, PICALM, PIK3R2, PIN1, PIP4K2A, PKM, PLEC, PMVK, PNP, POLD1, POLR1C, POLR2C, PPA1, PPIA, PPID, PPIH, PPIL1, PPP1CA,
PPP1CB, PPP1CC, PPP2CA, PPP2R1A, PPT1, PRDX1, PRDX2, PRDX3, PRDX6, PRKCB, PRKDC, PRMT1, PRMT5, PRPF19, PRPF3, PRPF4, PRPF8, PRPS2, PRRC2C, PSMA1, PSMA2, PSMA4, PSMA5, PSMA6, PSMA7,
PSMB1, PSMB2, PSMB3, PSMB5, PSMC5, PSMC6, PSMD11, PSMD12, PSMD13, PSMD2, PSMD3, PSMD9, PSME3, PSMG1, PSMG2, PTBP1, PTGES3, PTGR3, PTPN11, PTPN23, PTPRK, PUF60, PUM1, PYCR1, QARS,
QKI, RAB10, RAB11B, RAB35, RAB3GAP1, RAB3GAP2, RAB5C, RAB7A, RAC1, RAC2, RACK1, RAE1, RALY, RAN, RANBP1, RAP1B, RAP2B, RARS1, RAVER1, RBBP4, RBM12, RBM14, RBM3, RBM4, RBMX,
RCC1, RCC2, RFC4, RNH1, RPA1, RPA2, RPL10, RPL10A, RPL11, RPL12, RPL13, RPL13A, RPL14, RPL15, RPL17, RPL18, RPL18A, RPL19, RPL21, RPL22, RPL23, RPL23A, RPL24, RPL26, RPL27A,
RPL28, RPL29, RPL3, RPL30, RPL31, RPL32, RPL35, RPL36, RPL38, RPL4, RPL5, RPL6, RPL7, RPL7A, RPL8, RPLP0, RPLP2, RPN1, RPN2, RPRD1A, RPS10, RPS11, RPS13, RPS14, RPS15,
RPS15A, RPS16, RPS18, RPS19, RPS2, RPS20, RPS21, RPS23, RPS24, RPS25, RPS26, RPS27, RPS28, RPS3, RPS3A, RPS4X, RPS5, RPS6, RPS6KA3, RPS7, RPS9, RPSA, RSL1D1, RSU1, RTCB,
RTRAF, RUVBL2, S100A7, S100A8, SAR1A, SAR1B, SARS1, SART3, SCAP, SCRIB, SDCBP, SDHA, SDHB, SEC22B, SEC23B, SEC24C, SEC31A, SEC61B, SEC63, SEPTIN2, SEPTIN7, SEPTIN9, SET, SF1, SF3A3,
SF3B1, SF3B3, SFPQ, SFXN1, SIPA1, SLC1A5, SLC25A1, SLC25A5, SLC2A1, SLC3A2, SLIRP, SMAP2, SMARCA4, SMARCA5, SMC2, SMCHD1, SNAP23, SND1, SNRNP200, SNRNP70, SNRPA, SNRPA1, SNRPB, SNRPD1, SNRPD2,
SNRPD3, SNRPE, SNRPF, SNU13, SNX3, SPTBN1, SRI, SRM, SRP14, SRP9, SRPRB, SRSF1, SRSF3, SRSF6, SRSF9, SSB, SSBP1, SSR3, SSRP1, ST13, STAT1, STAT5B, STIP1, STMN1, STOM,
STON2, STX4, STXBP3, SUB1, SUPT5H, SYK, SYMPK, SYNCRIP, TAF1, TAGLN2, TARDBP, TARS1, TBC1D15, TCERG1, TCP1, TFAM, TFRC, TGM2, TIAL1, TIMM23, TK1, TKT, TLN1, TMCO1, TMED10,
TMPO, TNPO1, TOMM34, TOP1, TOP2A, TPM3, TPR, TRAP1, TSC22D1, TTC9C, TTLL12, TUBB, TUBB4B, TUBB6, TUFM, TXN, TYMS, TYSND1, U2AF1, U2AF2, UBAP2L, UBC, UBE2L3, UBE2M, UBE2N,
UBE2NL, UBL5, UBR4, UCK2, UFL1, UNC45A, UPF1, USO1, USP15, USP39, UTP18, VAMP8, VAPA, VARS1, VASP, VCAM1, VCL, VCP, VDAC1, VDAC2, VDAC3, VEPH1, VIM, VPS26A, VPS28,
VPS35, VTA1, WDR36, XPO1, XPO4, XPO5, XPO7, XRCC5, XRCC6, YARS1, YBX1, YES1, YTHDF1, YTHDF2, YWHAB, YWHAE, YWHAG, YWHAH, YWHAQ, YWHAZ, ZW10, ZYX

Gene set: GSTK1
glutathione S-transferase kappa 1. This gene encodes a member of the kappa class of the glutathione transferase superfamily of enzymes that function in cellular detoxification. The encoded protein is localized to the peroxisome and catalyzes the conjugation of glutathione to a wide range of hydrophobic substates facilitating the removal of these compounds from cells. Alternative splicing results in multiple transcript variants.[provided by RefSeq, Jan 2009] (NCBI Entrez Gene Database, 373156)
Link: http://www.ncbi.nlm.nih.gov/gene/373156
